PD226553
Homo sapiens, Probes & Drugs

Targets (4):
- CYP1A2 (cytochrome P450 family 1 subfamily A member 2): biochemical pActivity 4.7
- CYP2C19 (cytochrome P450 family 2 subfamily C member 19): biochemical pActivity 4.55
- CYP2D6 (cytochrome P450 family 2 subfamily D member 6 (gene/pseudogene)): biochemical pActivity 4.6
- CYP3A4 (cytochrome P450 family 3 subfamily A member 4): biochemical pActivity 6.35
